# positive regulation of chemokine (C-C motif) ligand 5 production

Organism: Bos taurus
Source: Gene Ontology annotations
Aspect: biological process
Evidence codes: IEA electronic annotation; ISS sequence or structural similarity

Any process that activates or increases the frequency, rate, or extent of production of chemokine (C-C motif) ligand 5.

Genes annotated directly (1):
- TICAM2 (TIR domain containing adaptor molecule 2): involved in, ISS; IEA

Identifier: GO:0071651
Synonyms: positive regulation of CCL5 production; positive regulation of RANTES production; positive regulation of Regulated upon Activation, Normal T-cell Expressed, and Secreted production
Parent terms: is a positive regulation of chemokine production; is a regulation of chemokine (C-C motif) ligand 5 production
Regulates: positively regulates chemokine (C-C motif) ligand 5 production
